# cholesterol O-acyltransferase activity (GO:0034736)

Organism: Mus musculus
Source: miEAA, GO Annotations indirect mature

microRNAs (24):
mmu-miR-105, mmu-miR-1195, mmu-miR-127-3p, mmu-miR-149-5p, mmu-miR-150-5p, mmu-miR-24-3p, mmu-miR-291a-3p, mmu-miR-294-3p, mmu-miR-295-3p, mmu-miR-302a-3p, mmu-miR-302b-3p, mmu-miR-302d-3p, mmu-miR-3089-5p, mmu-miR-329-3p, mmu-miR-340-3p, mmu-miR-340-5p, mmu-miR-362-3p, mmu-miR-380-3p, mmu-miR-5127, mmu-miR-665-3p, mmu-miR-706, mmu-miR-7b-5p, mmu-miR-804, mmu-miR-9-5p
